MP_ABNORMAL_INNER_HAIR_CELL_STEREOCILIA_LENGTH
Mus musculus, MSigDB 2026.2.Mm, Mammalian Phenotype Ontology

any anomaly in the length of the nonmotile, actin-filled specialized microvilli (stereocilia) which are normally arrayed on cochlear inner hair cells

Exact source: MP:0031673

Members (9):
Elmod3 Gfi1 Gpsm2 Grxcr1 Myo15a Pls1 Rdx Ripor2 Whrn
